Set: mRNA Editing
Organism: Homo sapiens
Source: Harmonizome dataset Reactome Pathways 2024
Set type: pathway
Association: protein-pathway associations from curated pathways
Measurement: association by literature curation
Link: https://reactome.org/PathwayBrowser/#/R-HSA-75072

Genes (10):
- A1CF (APOBEC1 complementation factor)
- ADAR (adenosine deaminase RNA specific)
- ADARB1 (adenosine deaminase RNA specific B1)
- APOBEC1 (apolipoprotein B mRNA editing enzyme catalytic subunit 1)
- APOBEC2 (apolipoprotein B mRNA editing enzyme catalytic subunit 2)
- APOBEC3A (apolipoprotein B mRNA editing enzyme catalytic subunit 3A)
- APOBEC3B (apolipoprotein B mRNA editing enzyme catalytic subunit 3B)
- APOBEC3C (apolipoprotein B mRNA editing enzyme catalytic subunit 3C)
- APOBEC3H (apolipoprotein B mRNA editing enzyme catalytic subunit 3H)
- APOBEC4 (apolipoprotein B mRNA editing enzyme catalytic polypeptide like 4)
